Gene list: r4 part of reticulotegmental nucleus, shell portion
Species: Mus musculus (genes given as human orthologs)
Database: Harmonizome dataset Allen Brain Atlas Adult Mouse Brain Tissue Gene Expression Profiles
Set type: tissue
Association: gene-tissue associations by differential expression of gene across tissues
Measurement: gene expression by in situ hybridization

High expression (594):
SLC4A3, GRM8, ZNF384, TAGLN3, COX7B, CDH7, NAPG, MTMR4, ZNF385B, SLC24A2, TCF25, RAP1GDS1, ZYX, VDAC1, SNRNP25, MGAT5, PAIP2, TMCC2, UTRN, C10orf88, CDC42BPG, SEC16B, HDX, SIPA1L2, ATP6V0E2,
UAP1, ADAMDEC1, MRAP2, ARHGAP44, PIAS4, SLC3A2, PDCD1, TFRC, C1orf74, CSDE1, RGS6, COX14, ZDHHC12, COL27A1, IRX2, ZFYVE9, COQ7, RAB6B, ELP3, SLC22A23, CDAN1, CDH23, ATPSCKMT, REEP5, SLC35H1,
CRYGD, ST6GAL2, PSMD1, ARHGEF6, SPOCK1, APBA1, CLIC6, SLC38A4, SNAP47, SYNJ2BP, FSD1, ACTR2, MYOM3, SCN8A, LDLRAP1, EIF4G3, MGST3, FNDC10, RNF41, ZNF217, OPTN, SPOCK2, SUCLG1, TRIM8, GFOD1,
INA, GPCPD1, CCDC6, STXBP1, TSFM, CENPQ, DNAJC9, PDGFRL, SCG3, ATP8A2, EFR3A, SLC8A3, DYNC1I1, PSMD2, EPB41L1, SCAMP5, EFNB1, TAS2R7, TMEM65, MARK4, ATG4B, TBC1D9B, DOCK5, SRP54, CHGA,
OLA1, TLE2, PMPCA, PGAM1, DAPK3, ORC3, ATP2A2, STX8, ABHD6, IFNK, SLCO2A1, SUCLA2, ZMYND8, PRDX5, QPRT, ACADM, A1BG, CEPT1, STAT6, DMXL2, NLRP2, SLC7A1, ERMP1, SPP1, VGF,
EMC10, NDUFS8, PRKDC, MDM4, EEF1D, SNAP91, FGF19, ATP5MC3, XIAP, PFDN4, SEC24A, PDLIM2, CIMAP1D, IQSEC3, NEU2, LRRC66, POU2AF3, PANK4, MSH6, PLAAT1, MROH7, KCNA2, EFR3B, GPAT4, MYO5A,
ETNK2, HOXB13, C8G, SLC43A3, SMU1, PANX2, GMPS, KLHL34, CDCA7, COX6A1, MSS51, MLLT11, MCM2, SNPH, AZIN2, AMIGO1, NDUFA6, PFKFB2, CAPRIN1, SLC36A1, CACNG1, ABCA7, CRTAC1, DIXDC1, FNDC8,
ATP6V1F, CDYL2, COTL1, ELAVL2, RORC, DENND4B, NAPSA, CHRM2, CCDC39, SIK3, MUS81, RHOJ, ST3GAL1, KCTD21, ACAT1, RPL4, RNF115, ZNF764, OSBPL6, GGCT, PPP2R1A, PDE8A, SPTLC3, DBNL, UBE2N,
HDLBP, APMAP, MPND, WDR74, SYNGR1, SLC28A3, CASP2, MASTL, GLCCI1, CREG2, MIGA1, CLCN2, MCM3, IQSEC1, ELF4, TYW3, NOL6, SULT4A1, ESRRG, PLK1, GPR37, SLC36A4, FAM168B, PCMTD1, SEMA3E,
DNLZ, FBXO3, PDZD7, ETHE1, TBXAS1, FRMPD4, ESRRB, HDAC3, STEAP4, OR4C45, HMCES, GLP1R, TNNI3, OSBPL5, GLDN, SCN10A, RCHY1, PGGHG, DIP2C, CUEDC2, RAB30, STXBP5L, RABAC1, SMTNL2, MFSD6,
RNF166, ZMPSTE24, WIPF2, TCP11L1, PLD1, PNPLA7, NDST4, VPS37A, COQ5, TCF12, HSD17B7, PEX14, VSTM4, USP33, SIAH2, DENND5A, TOM1L2, PCDHGA1, PCDHAC1, ATP6V1C1, CLRN3, DAZAP2, PCDHB16, SLC6A15, ATXN7L3,
PAQR8, FBXL21P, MIA3, ARHGEF12, S100A3, ZNF260, CHURC1, ZNF790, TMEM190, RIT1, RASSF6, EMC9, ACRBP, OTOR, XPNPEP1, MEPE, ARL4C, RYK, PILRB, URGCP, SIRT4, BEND3, AMPD2, EPHA3, SPMIP9,
LIF, ITGB5, PATZ1, EPHB3, GSX2, USP8, YIF1A, TAS2R46, GLS, ELMOD3, THOC5, DYM, SECISBP2, C11orf87, ZDHHC21, MINDY1, COPE, USP39, PTK6, CABP7, TRIP11, ATP6V0A1, PUSL1, RNF222, MPP4,
AGR3, ATP5F1A, DNMBP, MKKS, BECN1, RAB11FIP5, KANK4, B3GNT8, ODF4, TNK2, EPG5, PKMYT1, NOD2, COX4I1, ATG16L1, ANXA5, TAOK2, TRIM14, NXPH2, SLC25A36, DGKQ, MEST, GOT2, MRPL43, RLN1,
YJU2, HOXB5, BAP1, CYP2S1, PLG, PPP4R1, KLHDC8A, CCDC8, RNF19B, ARID4B, HTT, OR13C8, C6orf15, USP50, COX7A2, CDK10, ROPN1L, CCDC89, ATP11B, ALOX5, DYNLRB1, NAE1, ETV6, VPS11, TEFM,
NUP155, OXR1, PSMC6, CNTNAP4, TNFRSF21, RPS6, CD72, SLC16A12, TPT1, TAF13, NANOG, PDPK1, PIP4P1, TTF2, FAM163A, ALPI, PRSS22, VAMP1, EMD, SUN2, ABRAXAS2, KIF1A, STAC2, IL11RA, PKNOX1,
TNN, CYTH2, CLTA, TRPM7, C17orf67, CTSB, FAM174C, SPNS2, WARS1, EMILIN3, ZCCHC17, RSRC1, UBA3, DLST, TBC1D25, UBXN2A, AP3S2, STX16, BIN1, CDK16, SGO2, LRP2BP, PRSS42P, RAB29, EIF2S2,
TAS1R1, FANCD2OS, CHCHD1, ZSCAN30, LRRC34, ARHGAP35, APC, MRPL34, USP7, CHCHD2, HSP90AB1, SLC25A31, SFXN3, OCM, THUMPD1, SCNN1G, MPZL2, NAA15, LZTS1, PSMA5, ZCWPW1, BCAS3, CISH, NUP210, HOXA4,
TBX15, GTPBP1, DGUOK, DCT, SCEL, TNKS, ADAMTSL3, PDE4A, ALDH16A1, NRBP1, NR1H4, NDUFB9, PHYKPL, FBXO17, MSTO1, CCNE1, TADA2B, NSUN4, PSMB1, ACTR3, NFAM1, SOCS5, NRIP3, C1orf115, ANLN,
ACRV1, TM7SF2, KIAA1614, RAF1, DDX1, SYN3, LIPH, XDH, PSME4, MAP4K4, SDF4, GOT1, SEPTIN3, PPCS, CCNH, TSEN54, DNA2, CUL5, ETV3, HGSNAT, TBC1D2B, DMAC2, POFUT2, PKIG, SLC35B2,
DAP3, PTGER2, FBLN7, CARMIL2, OR52D1, CADM3, SLCO3A1, BBS5, COQ9, FH, MAP2K2, RNF152, CDS2, NEFH, SPAG9, MAP3K10, UQCRFS1, ADARB1, EXOG, LOC101928991, PSMC2, RPL6, PON3, ZNF275, RRAGB,
DNAJC1, NUDT18, CD99L2, LAMA1, SLC9A1, NIPBL, PLPP4, FKBP3, BLTP3A, CHRNE, AVL9, LCTL, GALNTL5, POU2F1, RAD50, SNRNP48, ANK1, ACTC1, IL1RAPL2, CRBN, PLEKHF2, RCBTB2, TMEM217, HELQ, GTPBP8,
USP14, RABL2A, CLCA2, JMJD4, RTN2, NODAL, DPP8, AURKB, APBB2, SPEN, SNRK, ZNF865, PDCD10, INSL6, ASB13, FAM78B, SEZ6L2, BSG, ADPRH, ASB1, PSMD5, PRSS56, GALNT16, TRAF5, RAB20,
UROD, ASH1L, ARF5, TMPRSS12, CSDC2, LARP6, PSMA1, EPPK1, HMGA1, TXNDC9, PASK, CANX, ELMO1, TMEM127, ENO1, CDC20, METAP1, CLDN12, DCP1B

Low expression (471):
HERC6, IL7R, S100A13, EYA2, PDE7B, CD3D, TAS2R31, RIPOR2, SHROOM4, TRAPPC6A, GPBP1, ANG, CFAP44, RBPMS, SCUBE2, FOXC1, SENP1, DRP2, TOM1L1, GDPD2, ADAP2, PLEKHH2, ODAD2, KLHL6, HEY2,
MAOA, PCDHGA5, C11orf91, TRAM1, MET, THOC1, PCDHGA9, MPP7, CDC6, SLC44A5, TMEM8B, RIMS3, FADS2, CENPO, PWWP3B, AJAP1, CYP27B1, KRT1, CDT1, SIRPA, SHISA7, TRRAP, AP4S1, CELF3, GSTK1,
PTPRK, MRC2, IL1RAP, GNAI1, RFX4, TMEM221, FKBP5, ARMC3, CACNA1G, CAMK1, DRC5, MMP14, AKAP8L, LTBR, ADAM12, TIGD5, PAQR6, SCGB1A1, STAG3, LHPP, CBFB, XKR4, ZMAT1, SRSF10, LEPR,
ASIC2, H2BC17, MPP2, TMEM47, NEK6, SAXO6, EGFLAM, PCDHGA12, SLC26A9, ALPK1, SMARCAD1, PPP1R17, SPZ1, TINAGL1, PSIP1, EPHA2, LAMC1, CLDN18, GALR3, ZDHHC1, PPP1R3B, CHRNA3, TMOD4, MEGF10, HOXD3,
ERLIN2, KRT4, CPNE7, PLPP5, BAG4, MRAS, GALNT13, TRIM40, PAQR3, NQO1, SYT6, SAXO2, PRRG1, RAB8B, LAMC2, PSME2, C2orf80, SERPINB9, MROH9, RADX, NECAB1, COL4A1, OOSP2, ECRG4, OR1L8,
SAMD14, TTPAL, HPGD, EIF2AK4, PRAG1, RAB3C, ST8SIA6, ARL15, MST1R, NTN1, MNMIP1, KRT27, VRK1, CNPPD1, TMEM263, COA5, PFKFB4, SIX6, IL18, PRKCG, ATR, ZBTB37, DLC1, GNB4, KIAA0040,
RNF169, CNBP, FEZF2, CADPS2, ASAH1, ATAD5, FRS2, ELMO2, LRRC8B, ADAD1, KCNIP2, IL17RA, SPATS2L, HK2, SLC28A1, RNF25, ABR, RAPH1, PPP4R3B, PIGW, MMD2, PRXL2A, TM9SF2, SPOCK3, TDRD5,
SLC25A18, DLG2, CLEC6A, DSCAML1, KHDRBS2, PCDHGA4, BDH2, TMEM42, ASTN2, ZMYND10, MSN, EYA1, TMEM267, LYG2, NR1I2, EID1, MGAT4C, DNAAF3, POLR1F, SLC37A1, OR14J1, PCDH20, HRH3, SLCO2B1, RDH11,
NOL4, NUDT13, BCOR, B9D1, SH2D4A, PTPRO, ECM2, PTPN9, CABCOCO1, OR2C1, TNFRSF1A, CD200R1L, GPM6A, FYRD1, COCH, RETREG3, SYCP2, C3orf70, SCUBE1, MOV10, SRRM4, STYK1, CBLN1, CDC40, CD177,
ATXN7, ADGRL3, RPE65, NCAN, GUF1, KRT76, STOML3, MS4A2, SLC4A5, FSTL4, GRIA2, SRA1, PPT2, ITM2C, SCML4, GAL3ST2, GFER, PCSK2, MAGI2, SLC30A2, PLEC, TJP1, RAB5B, LYPD8, SYCP1,
APOBEC4, IER5L, SERP2, AFP, GPR33, FRMD6, SIX2, PCDHGA7, CXCL17, GLOD4, RYBP, ZNF91, AQP1, OR1Q1, XCR1, DKK1, GLIPR1L2, ATF1, VWA5B1, PNMA3, ADGRA1, UBTD1, HTRA4, GSE1, SMOX,
ID4, FRAT2, PIK3R6, RFT1, LGALS4, UGT1A1, CEP295NL, KCNK5, ANKRD26, KIF11, CREB3L4, RARRES1, POR, CCDC166, H2AC25, IGFALS, ARRB2, TRIM45, POPDC1, LOXL4, APOA1, TBCCD1, LRG1, TSNAXIP1, DRC11,
PDE11A, CPED1, ETV4, PXDN, INPP5D, DNAJC5B, SLC38A11, RBM34, TOB1, SYNGAP1, ARHGAP33, MOXD1, MMS19, VSIG4, ERBIN, B4GALT3, SNX18, GRXCR1, EQTN, PRKCQ, SPATC1, ZNF467, FABP2, THBS2, DKK3,
NWD2, KMT2A, DDX17, ALCAM, ADORA2A, CKMT2, AMOTL2, NNAT, CTNND2, POSTN, LOC100129520, TRMT13, PITX3, GRK3, CELF5, CALU, WNK4, LAMB1, PLXNB2, LOC152586, UACA, THEMIS, PHC2, ASIC1, INPP5B,
XRCC1, SASH3, NIPAL4, SPTBN4, CIB1, NOC4L, MAN1A1, JPT2, TMPRSS11E, FXYD7, TET1, PGM5, ATP9A, FSAF1, SFPQ, CD68, GPD2, MORN5, FYB2, MAN2B2, SPEF2, LOC101928761, GFRA2, SLC35C1, KCNK18,
TNPO1, ZNF580, KCNJ4, RAB3A, ATP4B, SGMS2, MFAP5, POLR3D, FGFBP1, CACNA1D, GMEB2, TM4SF1, TAC3, PDZRN4, JAZF1, CDHR5, JHY, SHISAL1, HP1BP3, NMI, MAB21L4, KLRG2, MVP, LUC7L2, UNC5D,
ELK3, PPP6R1, DPM1, TMEM212, CTNNB1, FREM1, SNRNP40, TVP23B, RAC3, PPP1R16B, CHST11, NPM3, PCDHGA8, KCTD13, CDIN1, SH3TC1, C1orf56, CSPG4, CFAP184, HPCA, CNTN4, C19orf67, NAT14, DNAH10, UNC13B,
SGCD, ESR2, SPRR3, CFAP53, HEATR5B, LDHA, TBXA2R, CSN3, POLE, LYRM9, ITGAL, BMPR1A, NAAA, ADCK2, GPR26, GEMIN8, FXN, MMP16, ACTN1, DNAI3, FAM163B, P2RY1, CAMK2A, RGS13, SEC14L2,
CATSPERD, GID8, GAS7, CDC27, KCNK15, NRROS, MGST2, ALKBH5, FUT9, IL4R, SNAPC3, RORB, LINGO3, TLK2, ASRGL1, ZDHHC2, GNAQ, UBQLN1, STRA6, PARP6, PLA2G2F
